Transcription factor: ZFP37 (ZFP37 zinc finger protein)
Species: Homo sapiens
Database: TFLink, small- and large-scale evidence

Targets (5):
CNTNAP2 SERP1 TRBV7-4 VDAC1 WNT8A
